# positive regulation of cell adhesion

Organism: Sus scrofa
Source: Gene Ontology annotations
Aspect: biological process
Evidence codes: IBA biological aspect of ancestor; IEA electronic annotation; ISS sequence or structural similarity

Any process that activates or increases the frequency, rate or extent of cell adhesion.

Genes annotated directly (6):
- HYAL1 (hyaluronidase 1): involved in, IEA; ISS
- VEGFA (vascular endothelial growth factor A): involved in, IEA; ISS
- AZU1 (azurocidin 1): involved in, ISS; IEA
- TFE3 (transcription factor binding to IGHM enhancer 3): involved in, ISS; IEA
- EPB41L4B (erythrocyte membrane protein band 4.1 like 4B): involved in, IBA; IEA
- TNFRSF18 (TNF receptor superfamily member 18): involved in, IBA; IEA

Genes annotated directly: involved in, IEA (27):
ABL1 ATM BAG4 CHRD DUSP26 EPHA4 ERBB2 FUT7 IBSP IL12A IL12B ITGAV MDK P4HB PKP3 PPP3CA PRKCA PRKD2 PTPRJ RHOD STX4 TEK TGM2 THY1 TNF
TNFSF18 ZDHHC18

Further genes annotated to more specific terms (203):
CHST2, TESK1, PTPN22, TSC1, AP3B1, XBP1, AIF1, STK4, HLA-DOB, CCR2, CD6, DOCK8, JAK2, PTPN23, CARMIL1, KLHL25, CD274, EMILIN1, IL6ST, ZBTB16, CCL25, SOX12, NKAP, LOC100736623, EFNB2,
LEP, PDGFB, BRD2, P15981, FUT4, RNASE10, CD47, KLHL22, IL1B, CRKL, IRAK1, PPM1F, VNN1, EP300, RARA, EMILIN2, DENND6A, TMIGD2, EFEMP2, LIF, MEGF10, NFKBIZ, CD40LG, RHOH, HAVCR2,
FOXC2, DOCK5, CTNNB1, TRAF6, IL6, IL1A, P15980, IL2RA, IL23A, CDK6, SOX4, STAT5A, ZBTB1, IL15, LOC100739707, CIB1, PCK1, TFRC, RASAL3, ZMIZ1, IGF2, HSPD1, CYRIB, CD24, CD81,
PLAUR, FUT1, CD276, SLAMF1, PLEKHA2, XCL1, GLI3, FERMT2, NRP1, JAK1, SMAD7, IL4I1, RET, IL21, CDH13, ICOSLG, PODXL, ZP4, PTK2B, RASGRP1, FCHO1, ETS1, VCAM1, FGG, RAC3,
SLA-DQB1, CCL28, FERMT1, FBXO38, CARD11, NFAT5, RRAS, FLOT2, CBFB, TNFRSF13C, VAV1, LCK, PYCARD, RHOA, CCDC88B, DPP4, EPHA1, VIT, HHLA2, ITGB2, MALT1, SELP, ICOS, B2M, FSTL3,
MAGI1, PIEZO1, SYK, ALOX5, RAG1, TNFSF11, GSK3A, PDPN, CD44, TGFB2, RUNX3, P15983, FOXP3, UNC13D, PLPP3, ANXA1, JUP, CALR, CRK, HSPH1, BMP7, IL18, IHH, AMBRA1, ECM2,
TGFB1, ZP3, CDC42, DUSP10, LOC110258578, MMRN1, SHH, CD3E, HAS2, GATA3, CD80, A0A8W4FCP5, NCK1, PTPRU, ZBTB7B, TNFSF9, PRKCQ, CD1D, CD27, TYK2, SLA-DMB, OLFM4, FGA, IGFBP2, TRIOBP,
NODAL, LOC102161654, PKP1, STAT5B, KDR, SELE, PRKAA1, ADAM9, FOXO3, CCDC80, HRG, F11R, FN1, CD5, IL4, GCNT1, RELA, LOC100152566, KAT5, CD28, AGER, SART1, CASS4, ALOX15, PTPRC,
CAV1, LOC110255300, SKAP1

Identifier: GO:0045785
Synonyms: up regulation of cell adhesion; up-regulation of cell adhesion; upregulation of cell adhesion
Parent terms: is a regulation of cell adhesion; is a positive regulation of cellular process
Regulates: positively regulates cell adhesion
Child terms with annotated genes: positive regulation of cell-substrate adhesion (51); positive regulation of cell-cell adhesion (165); positive regulation of cell adhesion mediated by integrin (13)
